# sulfide:quinone oxidoreductase activity

Organism: Pseudomonas aeruginosa PAO1
Source: Gene Ontology annotations
Aspect: molecular function
Evidence codes: IBA biological aspect of ancestor

Catalysis of the reaction: H2S (hydrogen sulfide) + a quinone = S0 (sulfane sulfur) + a hydroquinone.

Genes annotated directly (1):
- PA2345 (hypothetical protein): enables, IBA

Identifier: GO:0070224
Synonyms: sulfide-quinone reductase activity; sulphide:quinone oxidoreductase activity
Parent terms: is a oxidoreductase activity, acting on a sulfur group of donors, quinone or similar compound as acceptor
